sterol 14-demethylase activity
Mus musculus, Gene Ontology annotations

Catalysis of the reaction: a 14alpha-methyl steroid + 3 O2 + 3 reduced [NADPH-hemoprotein reductase] = a delta14 steroid + formate + 4 H+ + 4 H2O + 3 oxidized [NADPH-hemoprotein reductase].

Identifier: GO:0008398
Parent terms: is a oxidoreductase activity, acting on paired donors, with incorporation or reduction of molecular oxygen, reduced flavin or flavoprotein as one donor, and incorporation of one atom of oxygen; is a demethylase activity
Aspect: molecular function
Evidence codes: IDA direct assay; IEA electronic annotation; IMP mutant phenotype; ISO sequence orthology; ISS sequence or structural similarity; TAS traceable author statement

Genes annotated directly (1):
- Cyp51 (cytochrome P450, family 51): enables, TAS PMID:10864439; IDA (part of zymosterol biosynthetic process; occurs in endoplasmic reticulum membrane) PMID:14630712; IMP PMID:23125191; IMP (part of cholesterol biosynthetic process) PMID:25739789; 3 more
